Disease: epithelioid sarcoma
Species: Mus musculus
Database: Alliance of Genome Resources disease annotations
Description: A connective tissue cancer that is characterized by the presence of epithelioid cells forming nodular patterns and has material basis in mesenchymal tissue.
Identifier: DOID:6193
Synonyms: epithelioid cell sarcoma; epithelioid sarcomas
Parent terms: is a sarcoma; is a connective tissue cancer; is a mesenchymal cell neoplasm
Evidence codes: IEA electronic annotation

Associated genes (1):
- Smarcb1 (SWI/SNF related BAF chromatin remodeling complex subunit B1): marker via orthology, IEA based on SMARCB1 (Hsa)
